# metabolic dysfunction-associated steatotic liver disease

Organism: Mus musculus
Source: Alliance of Genome Resources disease annotations
Evidence codes: IEA electronic annotation; TAS traceable author statement

A steatotic liver disease characterized by at least one of five specified cardiometabolic risk factors and no other discernible cause with normal to no alcohol use. The five cardiometabolic risk factors are: (1) higher than normal body mass index or waist circumference; (2) higher than normal serum glucose or glycated hemoglobin level, or type 2 diabetes; (3) higher than normal blood pressure or hypertensive treatment; (4) higher than normal plasma triglycerides or lipid lowering treatment; and (5) lower than normal plasma high-density lipoprotein cholesterol.

Associated genes (151):
- Slc7a3: implicated via orthology, IEA based on slc7a3a (Dre)
- Cd163: marker via orthology, IEA based on CD163 (Hsa)
- Sod2: implicated via orthology, IEA based on SOD2 (Hsa)
- Il1b: implicated via orthology, IEA based on IL1B (Hsa)
- Ahcyl: implicated via orthology, IEA based on ahcy (Dre)
- Hmgcr: marker via orthology, IEA based on Hmgcr (Rno)
- Ngf: marker via orthology, IEA based on NGF (Hsa)
- Scd1: marker via orthology, IEA based on Scd (Rno)
- Il13: marker via orthology, IEA based on IL13 (Hsa)
- Nr1h4: marker via orthology, IEA based on Nr1h4 (Rno)
- Fto: marker via orthology, IEA based on Fto (Rno)
- Ubr2 (ubiquitin protein ligase E3 component n-recognin 2): implicated via orthology, IEA based on Ubr1 (Dme)
- Aldh1l2: implicated, TAS (Aldh1l2<tm2e(KOMP)Wtsi>) PMID:33168096
- Acadvl: marker via orthology, IEA based on Acadvl (Rno)
- Hadha: marker via orthology, IEA based on Hadha (Rno)
- Slc22a5: marker via orthology, IEA based on Slc22a5 (Rno)
- Ide: marker via orthology, IEA based on Ide (Rno)
- Nlrp3: implicated, TAS (Nlrp3<tm1Bhk>) PMID:28939830
- Gstk1: marker via orthology, IEA based on Gstk1 (Rno)
- Adrb3: implicated via orthology, IEA based on ADRB3 (Hsa)
- Ggt1: marker via orthology, IEA based on GGT1 (Hsa)
- Igf1: marker via orthology, IEA based on Igf1 (Rno)
- Atg7 (autophagy related 7): marker via orthology, IEA based on Atg7 (Rno)
- Vdr: marker via orthology, IEA based on VDR (Hsa)
- Nqo1: marker via orthology, IEA based on Nqo1 (Rno)
- G6pd2: marker via orthology, IEA based on G6pd (Rno)
- Xbp1: marker via orthology, IEA based on Xbp1 (Rno)
- Pla2g7: marker via orthology, IEA based on PLA2G7 (Hsa)
- Plin5: implicated via orthology, IEA based on Lsd2 (Dme)
- Aldh2: implicated via orthology, IEA based on ALDH2 (Hsa)
- Phyh: marker via orthology, IEA based on Phyh (Rno)
- Dgat2: marker via orthology, IEA based on Dgat2 (Rno) | implicated via orthology, IEA based on DGAT2 (Hsa)
- Ifna1: marker via orthology, IEA based on IFNA2 (Hsa)
- Acaca (acetyl-Coenzyme A carboxylase alpha): marker via orthology, IEA based on Acaca (Rno)
- Tlr4: marker via orthology, IEA based on Tlr4 (Rno)
- Ezh2: marker via orthology, IEA based on Ezh2 (Rno)
- Mir20a: marker via orthology, IEA based on MIR20A (Hsa)
- Retn: marker via orthology, IEA based on Retn (Rno)
- Nts: marker via orthology, IEA based on NTS (Hsa)
- Mapk8: marker via orthology, IEA based on Mapk8 (Rno)
- Ucp2: implicated via orthology, IEA based on Ucp2 (Rno) | marker via orthology, IEA based on UCP2 (Hsa), Ucp2 (Rno)
- Ifna14 (interferon alpha 14): marker via orthology, IEA based on IFNA2 (Hsa)
- Sirt1: marker via orthology, IEA based on SIRT1 (Hsa); IEA based on Sirt1 (Rno)
- Il1rn: marker via orthology, IEA based on IL1RN (Hsa)
- Ifna9: marker via orthology, IEA based on IFNA2 (Hsa)
- Abcb1b: marker via orthology, IEA based on Abcb1b (Rno)
- Ccl5: marker via orthology, IEA based on CCL5 (Hsa); IEA based on Ccl5 (Rno) | implicated via orthology, IEA based on Ccl5 (Rno)
- Igf1r: marker via orthology, IEA based on Igf1r (Rno)
- Ca3: marker via orthology, IEA based on Ca3 (Rno)
- Ifna15: marker via orthology, IEA based on IFNA2 (Hsa)
- Irs2: marker via orthology, IEA based on Irs2 (Rno)
- Ccr2: implicated via orthology, IEA based on CCR2 (Hsa)
- Ifna11: marker via orthology, IEA based on IFNA2 (Hsa)
- Sirt3: implicated via orthology, IEA based on Sirt3 (Rno)
- Lepr: implicated via orthology, IEA based on LEPR (Hsa) | implicated, TAS (Lepr<db>) PMID:22118645
- Igfbp7: marker via orthology, IEA based on Igfbp7 (Rno)
- Mlycd: marker via orthology, IEA based on Mlycd (Rno)
- Pon2: marker via orthology, IEA based on Pon2 (Rno)
- Il10 (interleukin 10): marker via orthology, IEA based on IL10 (Hsa)
- Slc22a21: marker via orthology, IEA based on Slc22a5 (Rno)
- Ccl12: marker via orthology, IEA based on CCL2 (Hsa)
- Abcc2: implicated via orthology, IEA based on ABCC2 (Hsa)
- Acadm: marker via orthology, IEA based on Acadm (Rno)
- Azgp1: marker via orthology, IEA based on Azgp1 (Rno)
- Akt1: implicated via orthology, IEA based on AKT1 (Hsa) | marker via orthology, IEA based on Akt1 (Rno)
- Tnf (tumor necrosis factor): marker via orthology, IEA based on Tnf (Rno); IEA based on TNF (Hsa)
- Krt18: marker via orthology, IEA based on KRT18 (Hsa), Krt18 (Rno)
- Mttp: implicated via orthology, IEA based on MTTP (Hsa)
- Rarres2: marker via orthology, IEA based on RARRES2 (Hsa), Rarres2 (Rno)
- Gsr: marker via orthology, IEA based on Gsr (Rno)
- Nampt: marker via orthology, IEA based on Nampt (Rno)
- Jak2: implicated via orthology, IEA based on Jak2 (Rno)
- Nfe2l2: implicated via orthology, IEA based on Nfe2l2 (Rno)
- Ifna13: marker via orthology, IEA based on IFNA2 (Hsa)
- Ifna4: marker via orthology, IEA based on IFNA2 (Hsa)
- Lpl: implicated via orthology, IEA based on Lpl (Rno)
- Abcg8: marker via orthology, IEA based on Abcg8 (Rno)
- Il6: marker via orthology, IEA based on IL6 (Hsa)
- Slc27a1: implicated via orthology, IEA based on Fatp2 (Dme)
- Il18: marker via orthology, IEA based on IL18 (Hsa); IEA based on IL18 (Hsa), Il18 (Rno)
- G6pdx: marker via orthology, IEA based on G6pd (Rno)
- Ubr1: implicated via orthology, IEA based on Ubr1 (Dme)
- Plin1: implicated via orthology, IEA based on Lsd2 (Dme)
- Pgrmc1: implicated, TAS (Pgrmc1<em1Ejho>) PMID:30356113
- Ifna2: marker via orthology, IEA based on IFNA2 (Hsa)
- Gpt2: marker via orthology, IEA based on GPT2 (Hsa)
- Col1a1: implicated via orthology, IEA based on Col1a1 (Rno)
- Ifna7: marker via orthology, IEA based on IFNA2 (Hsa)
- Hamp: marker via orthology, IEA based on HAMP (Hsa), Hamp (Rno)
- Mlxipl (MLX interacting protein-like): marker via orthology, IEA based on Mlxipl (Rno)
- Ppdpf: implicated, TAS (Ppdpf<tm1Nju>) PMID:34031390
- Adamts13: marker via orthology, IEA based on Adamts13 (Rno)
- Abcg5: marker via orthology, IEA based on Abcg5 (Rno)
- Htr2b: marker via orthology, IEA based on HTR2B (Hsa)
- Hp: marker via orthology, IEA based on HP (Hsa), Hp (Rno)
- Mfn2: marker via orthology, IEA based on Mfn2 (Rno)
- Ppargc1b: marker via orthology, IEA based on Ppargc1b (Rno)
- Ube2a: implicated via orthology, IEA based on Ubc6 (Dme)
- Atp5f1a: implicated via orthology, IEA based on Atp5f1a (Rno)
- Adipoq: implicated via orthology, IEA based on ADIPOQ (Hsa) | marker via orthology, IEA based on ADIPOQ (Hsa), Adipoq (Rno); IEA based on ADIPOQ (Hsa)
- Tlr9: marker via orthology, IEA based on TLR9 (Hsa)
- Slc22a4: marker via orthology, IEA based on Slc22a4 (Rno)
- Ifna6: marker via orthology, IEA based on IFNA2 (Hsa)
- Acacb (acetyl-Coenzyme A carboxylase beta): marker via orthology, IEA based on Acacb (Rno)
- Ifna12: marker via orthology, IEA based on IFNA2 (Hsa)
- Sirt6: marker via orthology, IEA based on Sirt6 (Rno)
- Sidt2 (SID1 transmembrane family, member 2): implicated, TAS (Sidt2<tm1.1Hzha>) PMID:27233614
- Pnpla3: implicated, TAS (Pnpla3<tm2.1Hobb>) PMID:24917523 | implicated via orthology, IEA based on PNPLA3 (Hsa)
- Serpine1: marker via orthology, IEA based on SERPINE1 (Hsa)
- Ifna5: marker via orthology, IEA based on IFNA2 (Hsa)
- Becn1 (beclin 1, autophagy related): marker via orthology, IEA based on Becn1 (Rno)
- Ifna16: marker via orthology, IEA based on IFNA2 (Hsa)
- Iigp1c: implicated, TAS (Iigp1c<M1Btlr>) PMID:35842425; TAS (Iigp1c<M2Btlr>) PMID:35842425; TAS (Iigp1c<em1Btlr>) PMID:35842425
- Lep (leptin): implicated, TAS (Lep<ob>) PMID:22118645 | marker via orthology, IEA based on LEP (Hsa), Lep (Rno)
- Mir155: marker via orthology, IEA based on MIR155 (Hsa)
- Htr2a (5-hydroxytryptamine (serotonin) receptor 2A): marker via orthology, IEA based on HTR2A (Hsa)
- Gpam: marker via orthology, IEA based on Gpam (Rno)
- Srebf1: implicated via orthology, IEA based on SREBF1 (Hsa) | marker via orthology, IEA based on Srebf1 (Rno)
- Tg: implicated via orthology, IEA based on TG (Hsa)
- Adipor2: marker via orthology, IEA based on ADIPOR2 (Hsa); IEA based on Adipor2 (Rno) | implicated via orthology, IEA based on ADIPOR2 (Hsa)
- Ahcy: implicated via orthology, IEA based on ahcy (Dre)
- Hamp2: marker via orthology, IEA based on HAMP (Hsa), Hamp (Rno)
- Samm50: implicated via orthology, IEA based on SAMM50 (Hsa)
- Insr: marker via orthology, IEA based on Insr (Rno) | implicated via orthology, IEA based on Insr (Rno)
- Plin2: implicated via orthology, IEA based on Lsd2 (Dme)
- Fasn: marker via orthology, IEA based on Fasn (Rno)
- Abcc3: marker via orthology, IEA based on Abcc3 (Rno)
- Sirt2: implicated via orthology, IEA based on Sirt2 (Rno)
- Sirt4: marker via orthology, IEA based on Sirt4 (Rno)
- Aco1: implicated via orthology, IEA based on Aco1 (Rno)
- Cyp2e1: marker via orthology, IEA based on Cyp2e1 (Rno)
- Hfe: implicated via orthology, IEA based on HFE (Hsa)
- Plin3: implicated via orthology, IEA based on Lsd2 (Dme)
- Pklr (pyruvate kinase liver and red blood cell): marker via orthology, IEA based on Pklr (Rno)
- Ifnab (interferon alpha B): marker via orthology, IEA based on IFNA2 (Hsa)
- Mir34a: marker via orthology, IEA based on MIR34A (Hsa)
- Gpt: marker via orthology, IEA based on GPT (Hsa)
- Zmpste24: implicated via orthology, IEA based on STE24 (Sce)
- Psmd7: implicated via orthology, IEA based on Rpn8 (Dme)
- Ppargc1a: implicated via orthology, IEA based on Ppargc1a (Rno); IEA based on PPARGC1A (Hsa)
- Irs1: marker via orthology, IEA based on Irs1 (Rno)
- Ccl2 (C-C motif chemokine ligand 2): marker via orthology, IEA based on CCL2 (Hsa); IEA based on Ccl2 (Rno)
- Apoe: implicated via orthology, IEA based on Apoe (Rno)
- Actb: implicated via orthology, IEA based on Actb (Rno)
- Mir122: marker via orthology, IEA based on MIR122 (Hsa)
- Tlr2: marker via orthology, IEA based on Tlr2 (Rno)
- Mthfr: implicated via orthology, IEA based on MTHFR (Hsa)
- Stat3: implicated via orthology, IEA based on Stat3 (Rno)
- Tfrc: marker via orthology, IEA based on Tfrc (Rno)
- Foxo1: implicated via orthology, IEA based on Foxo1 (Rno)
- Ube2b: implicated via orthology, IEA based on Ubc6 (Dme)

Further genes annotated to more specific terms (42):
Acer3, Adra2a, Amfr, Apoa1, Atg12, Atg5, Birc3, Bnip3l, Cd68, Chit1, Cldn1, Cpt1a, Cxcl10, Cyp27a1, Cyp7a1, Gpbar1, Hspa5, Icam1, Irf5, Kif12, Lbp, Mc4r, Mir221, Mir222, Mir223,
Nfkb1, Nos2, Nox4, Nwd1, Pck1, Pdgfrb, Pink1, Prkn, Ripk3, Serpinf1, Smad4, Sod1, Sphk2, Timp1, Ubd, Ulk1, Vwf

Identifier: DOID:0080208
Synonyms: MAFLD; MASLD; metabolic-associated fatty liver disease; metabolic dysfunction-associated fatty liver disease; metabolic dysfunction-related steatotic liver disease; NAFL
Parent terms: is a steatotic liver disease
Child terms with annotated genes: metabolic dysfunction-associated steatohepatitis (63)
